# Zfp112 (zinc finger protein 112)

Organism: Mus musculus
Source: DoRothEA, low-confidence levels D and E
Confidence scale: A (highest, curated) to E (lowest, predicted from motifs or co-expression)

Confidence E, positive mode of regulation (56):
Zfp180 Zfp322a E2f6 Zfp612 Zfp780b Zfp748 Zfp39 Zfp879 Zscan20 Mterf1b Wdcp Zfp397 Senp8 Kat14 Zfp623 Zscan29 Zfp458 Zfp790 Zfy2 Zscan12 Edrf1 Gopc Zfp30 Zfp94 Zfp626
Fpgt Mtnap1 Zfp850 Fastkd3 Zfp354c Kin Zfp729a Nkapd1 Scyl3 Zfp759 Tefm Zfp607a Zfp59 Zfp3 Mterf1a Zfp607b Zfp260 Esco1 Zfp74 Zfy1 Zfp60 Dbr1 Zfp729b Krit1 Cdc23
Zfp712 Zfp606 Zfp459 Thap1 Palb2 Paxip1
